GO term: GMP synthase (glutamine-hydrolyzing) activity
Species: Sus scrofa
Database: Gene Ontology annotations
Description: Catalysis of the reaction: ATP + XMP + L-glutamine + H2O = AMP + diphosphate + GMP + L-glutamate + 2H+.
Identifier: GO:0003922
Parent terms: is a carbon-nitrogen ligase activity, with glutamine as amido-N-donor
Child terms with annotated genes: GMP synthase activity (1)
Aspect: molecular function
Evidence codes: IEA electronic annotation

Genes annotated directly (1):
- GMPS (guanine monophosphate synthase): enables, IEA
